Organism: Homo sapiens
Source: miEAA, miRTarBase mature

microRNAs (4):
hsa-miR-1-3p, hsa-miR-26b-5p, hsa-miR-34a-5p, hsa-miR-222-3p

microRNA set: KIF4A
